Set: Endocardial fibroelastosis
Species: Homo sapiens
Database: Enrichr library Rare Diseases GeneRIF ARCHS4 Predictions
Set type: genes associated with a disease
Resource: https://www.ncbi.nlm.nih.gov/gene/about-generif

Genes (200):
HSPB6, TACC2, ACO2, HSPB8, CAP2, RHOQ, CKM, LRRC10, MYLK3, HSPB2-C11orf52, FHL1, SYNPO, PYGM, PDLIM3, ASB11, SVIL, LRRC2, TPM1, TBX20, MYOZ2, PPP1R3C, ANKRD2, MLIP, TNNC1, HSPB3,
LDB3, ZBTB47, CCDC141, PFKM, SAMD4A, COQ8A, MYZAP, TCAP, MYOM3, ALPK3, PROB1, SLN, NRAP, SYNM, XIRP1, NT5C1A, PRSS42P, SYNPO2L, SPEG, MYL7, ALPK2, ASB2, ADSS1, SH3RF2, ACTN2,
SORBS2, MYL4, MYL3, LRRC14B, SPHKAP, SMTNL2, SYPL2, AGL, CSRP3, TRDN, MYBPC3, MFN2, CAND2, COX6A2, ITGB1BP2, GYS1, SMYD1, DES, S100A1, HRC, ADCY6, MYH7B, SRL, CASQ1, MYOM1,
NFE2L1, UNC45B, LIMS2, RBM24, FBXO40, NMRK2, LMOD2, FHL2, TOM1L2, SGCA, GOT1, FITM1, PRKAA2, MYH7, NKX2-5, KIF1C, PLPP7, KLHL38, TRIM54, SH3BGR, ANKRD1, KLHL41, LDHD, SNTA1, TNNI3K,
LAMA2, ASB10, TSPAN9, DMD, CACNA1C, RPL3L, AC013461.1, CFL2, MYH6, MYOZ1, PPP1R12B, SLC41A1, GJA3, CMYA5, CASQ2, PRSS44P, TECRL, MYOT, RP11-415I12.2, OBSCN, SGCG, KLHL31, ENO3, CAVIN4, GPD1L,
C10orf71, OGDH, NEXN, MYBPC1, PPP1R3A, CLIC5, FYCO1, NPY6RP, PALLD, HSPB7, APOBEC2, CACNA1S, CTNNA3, MYOM2, PKP2, SLC27A6, PACSIN3, CH17-472G23.4, PRSS45P, MYO18A, SLC4A3, ATP2A2, SCN5A, HHATL, LRRC39,
MYOCD, KIF13A, MB, SMCO1, FILIP1, TPM2, CKMT2, SORBS1, CORO6, DHRS7C, PTP4A3, TNNI1, PDE4DIP, STYXL2, SMPX, CORIN, TBX5, TTN, PGAM2, MAP4, MYPN, MYL2, PDLIM5, TXLNB, POPDC2,
USP13, RYR2, RPL7P3, NEBL, XIRP2, TNNT2, PGM1, TNNI3, MYO18B, DCAF6, ITGA7, PALM2AKAP2, CPT1B, ADCY5, FHOD3, JPH2, PERM1, SLC25A4, PEBP4, ADPRHL1, POPDC1, TRIM63, MYADML2, FABP3, PLN
